Gene set: FMN2
Species: Homo sapiens
Database: Enrichr library BioPlex 2017
Set type: proteins that physically interact with the named protein or belong to its complex
Resource: http://bioplex.hms.harvard.edu/

Genes (11):
- TGFBR2 (transforming growth factor beta receptor 2)
- CASP1 (caspase 1)
- ALDH3B1 (aldehyde dehydrogenase 3 family member B1)
- APBB2 (amyloid beta precursor protein binding family B member 2)
- BOD1 (biorientation of chromosomes in cell division 1)
- AFG2B (AAA ATPase AFG2B)
- BTN2A1 (butyrophilin subfamily 2 member A1)
- PTP4A2 (protein tyrosine phosphatase 4A2)
- GATD1 (glutamine amidotransferase class 1 domain containing 1)
- KPTN (kaptin, actin binding protein)
- RAB2B (RAB2B, member RAS oncogene family)
